Organism: Homo sapiens
Source: DSigDB
Evidence: ChEMBL activity

Targets (3):
- HPGD (15-hydroxyprostaglandin dehydrogenase): Potency 15848.9 nM
- ABCB1 (ATP binding cassette subfamily B member 1)
- ALOX15 (arachidonate 15-lipoxygenase): Potency 19952.6 nM

Compound: 2',4'-Dihydroxychalcone
